Organism: Homo sapiens
Source: ChEA3 tissue library, innate immunity
Content: genes co-expressed with the factor in samples of this tissue

Co-expressed genes (300):
LY75 L3MBTL4 BIRC3 LAMP3 GPR157 CCL22 NUB1 EHHADH STK4 GLS TBC1D13 ETV3 TIAM1 RAB8B FSCN1 NET1 RP11-757O6.6 CNOT10 SLCO5A1 BMAL2 ITPRIPL2 PRRG4 DENND1B DEPP1 ZDHHC18
PRPF38AP2 AUH CD86 TGFA TTYH2 CMTM6 SPG11 YPEL5 CGN TBC1D4 H6PD KIAA1671 SCN11A ARAP2 PPP1R16B MAP3K13 KIF2A GPR171 ANKRD33B CASZ1 NIBAN1 MTHFD2 ZNF620 AP000351.13 NR4A3
CCL17 POGLUT1 CLIC2 FOXO1 RFTN1 MMP25 PDCD1LG2 SNX18P26 ANXA6 CD83 NRP2 TNFRSF11B SINHCAF MOCOS KDM2B KB-1125A3.13 SEMA7A LY75-CD302 RP3-339A18.3 ANO9 ABCA5 MREG TOMM34 MAP3K14 ANKRD20A5P
CD207 GRK3 SPINT2 LAD1 C3orf18 CYP4Z1 CREBL2 CYTH1 RHOT1P1 ADAM19 CYTIP PPP1R14A FNBP1 HPS5 DPP9 WIPF1 LONRF1 CSF2RA EDEM1 CISH DAPP1 HOMER2 ZC3H7B OSBPL3 NEU3
ZBED10P SAMSN1 RHOF TANK ZER1 GUCA2B REL KB-1125A3.14 ID2 CSF2RB CASP7 CFLAR NAA25 SPRED2 LYPD3 AHR HPRT1 MST1R KLF5 ARHGAP10 CEP350 IL12B DUSP4 CD274 RASGRP3
C17orf58 MAT2B BCL2L1 MAP3K6 IL17REL AGFG2 ATXN1 SLC25A43 CDK2 MYO1G CD80 DCAF6 MINK1 KCNN1 NUDT19P3 ST8SIA4 ARL6IP5 RP11-5P18.10 RAB30 IL13RA1 PALLD MYO1C TMCC2 BIRC2 NFIL3
TRMT1L MOB1A JAK1 RAB5B GKN3P SLC44A1 INSM2 CDYL2 IL6ST HSH2D ANKRD52 MAP2K4 LORICRIN TRAFD1 BATF3 DIPK1A CTNNA1 ARHGAP31 RASSF4 SLC5A6 VOPP1 NEK7 PLAGL1 NECAP2 CYP4F35P
JADE2 HYAL3 SNX14 WHAMM RP11-54F2.1 CCR12P GP1BA BCL2L11 STAT5B NONOP2 GADD45A SINHCAFP1 TMEM123 CRLF2 VANGL1 EHF SWAP70 ATP11C UEVLD FBXL3 PVR ECPAS GOLGA8K TIFAB NCOA3
ERAP1 TRAPPC10 C5orf67 MAP3K1 ARHGEF17 TXN PARP4 RAB10 TRAF6 SNX11 MYLIP ANTXR2 PPP2R3A IGSF8 ATL3 RP11-152F13.10 TWSG1 IKZF4 CD1E C5orf15 FAM131C ANXA3 BLTP3A PPP1R15B TBC1D8
NIPAL1 EDARADD DAPK1 KLF11 RAP2C NDE1 PHYH IQGAP1 PIP5K1B ULK4P3 IL1R1 CHRFAM7A LSR MTHFR CD1B MAOA SYNGR2 PI4K2A TRAF1 TMCC3 SLK SLC30A4 MAGEA11 IGLVIVOR22-1 PRRT3
OSTF1 CBR3 LRRC61 IER5 P2RX3 LCP1 PLEKHA5 RNF207 BDP1P TRABD2A MAPK11 MMP12 PIK3CA WDR86 TRAF2 SMCR8 CTTNBP2NL DOCK10 WNT5B PKD2 CEP120 PPTC7 ATXN7 CYYR1 AEBP2
DNAH3 SEMG2 RP11-409K20.7 TCP11L1 GNA13 HMGN3 RBBP9 NAP1L4P1 GPC5 RP11-49I11.2 HIPK3 KDM4C SOAT1 RNFT1 TDRD7 ZBTB46 GUCD1 UBE2W UGP2 FAM135B ZDHHC13 SLC37A1 TMEM225 STAT5A SOCS2

Transcription factor: ZBTB38 (zinc finger and BTB domain containing 38)
